Set: LYMPH
Species: Homo sapiens
Database: Enrichr library TISSUES Curated 2025
Set type: genes or proteins expressed in a tissue or cell type
Resource: https://tissues.jensenlab.org/Search

Genes (560):
ABHD14A, ABHD18, ABHD8, ACAA1, ACAP1, ACAP3, ACD, ACLY, ACTR1B, ADAR, ADNP, ADORA2A, AFF3, AIMP2, AK3, AK6, AKT2, ALDH16A1, ALDH2, ALOX5AP, ANKRD17, ANKRD26, ANP32A, ANXA11, AP1B1,
AP1S3, AP5S1, API5, APOL6, APTX, ARHGAP15, ARHGAP9, ARHGDIB, ARHGEF18, ARL11, ASPM, ATG3, ATG9A, ATRIP, ATXN2L, ATXN7L3, AURKB, B4GALT3, BAZ2A, BCAS4, BCL11A, BCOR, BEST3, BIK, BIRC3,
BLK, BLMH, BLOC1S5, BOP1, BRK1, BRSK1, BRWD3, BTN2A1, BTN3A3, BUD31, CALHM3, CALM1, CALM2, CALM3, CANX, CASP3, CASP9, CCAR1, CCAR2, CCDC15, CCDC47, CCPG1, CD52, CD53, CD79B,
CD84, CDC123, CDC20, CDC25A, CDC37, CDV3, CENPM, CENPP, CEP95, CEPT1, CFLAR, CHD6, CHMP7, CIRSR, CIZ1, CLEC16A, CLPP, CMPK2, CNOT2, CNTRL, COPE, COQ8B, CORO6, CPNE5, CR2,
CREG1, CRLF1, CRTAC1, CS, CTDP1, CTDSP1, CWC22, CXXC5, CYB561A3, CYB5B, CYBB, DCAF12, DCPH1, DDRGK1, DERL1, DGKD, DGKG, DHX30, DIS3, DNA2, DNAJB2, DNAJB4, DOHH, DOK3, DPEP2,
DR1, DRC10, DTL, DTX1, DTX2, DTX3L, DUSP5, DUSP7, DYNLRB1, EEF2K, EIF2A, EIF2D, EIF2S3, EIF3C, EIF4A2, EIF4A3, EIF4EBP3, ELK4, ELOF1, ENTREP3, EP400, ESCO1, ESPNL, ETF1, EWSR1,
EXOC8, EXOSC10, FAM32A, FBXL12, FBXW11, FBXW9, FCRL3, FCRLA, FDXACB1, FERMT3, FGD2, FKBP4, FLII, FMNL1, FNIP2, FOXO1, FTSJ1, FUS, FXR2, GALNT2, GALNT6, GAMT, GANAB, GAPDH, GBA2,
GCDH, GEMIN5, GIGYF2, GLYR1, GMFG, GMPPA, GNB5, GPR18, GRB2, GSDMD, GTF2I, GTF3C3, GTPBP3, GYS1, H2AC11, HADHA, HCK, HCLS1, HDHD5, HEATR1, HELZ, HIRA, HLA-DMB, HLA-DOA, HLA-DQA1,
HLA-DRB1, HLA-DRB3, HLA-F, HNRNPA1, HNRNPM, HNRNPU, HPS3, HSP90AB1, IDH3A, IER2, IFT140, IGSF8, IKZF1, IKZF3, IL21R, IL6R, INIP, INPP5B, INPP5D, INTS1, INTS11, INTS13, INVS, ITGAL, KAT7,
KCNMB4, KCNN3, KCTD3, KCTD5, KHDC4, KIF20B, KIF23, KIF4A, KLC3, KNOP1, LAMP2, LAX1, LCK, LDLR, LRIG1, LSP1, LTA, LYL1, MAP1S, MAP3K14, MAP7D2, MAPK3, MAPRE2, MAT1A, MCM10,
MCM3, MCM5, MCM7, METAP2, METTL21A, MFNG, MIB2, MICAL1, MICAL3, MID1IP1, MINK1, MLST8, MMS19, MRPL11, MRPL20, MRPL32, MRPL47, MRPL58, MRS2, MS4A1, MTA3, MTFP1, MTHFD1, MTO1, MYRIP,
MZB1, NAA15, NAA40, NAA50, NADK, NADSYN1, NBR1, NCF1, NCF4, NDC80, NDUFA6, NDUFA8, NECAP1, NFE2L3, NFKB2, NGLY1, NHERF1, NIN, NIPAL3, NLRP11, NLRP2B, NME6, NOD1, NOL12, NOL9,
NPAT, NPIPB3, NRBF2, NREP, NT5C2, NUDT1, NUDT15, NUDT4, NUS1, NUSAP1, OLFML2A, OSBPL9, OTUD6B, OXR1, P2RY8, PAG1, PANK3, PCLAF, PDCD6IP, PDIA3, PGAM4, PHC1, PHF20, PHF5A, PHIP,
PHRF1, PIM3, PITPNB, PLCG2, PLEK, PMP22, PMPCA, PNPO, POLD1, POLGARF, POLK, POLR3D, POM121, POU2AF1, POU2F1, POU2F2, PPA1, PPIL1, PPP1R8, PPP6R1, PPP6R2, PRKAR1A, PRPS1L1, PRRC2A, PSAT1,
PSD4, PSMA6, PSMB10, PSMD1, PSMD6, PTAFR, PTDSS1, PTK2B, PTPN1, PTPN22, PTPN7, PVRIG, PYCARD, PYCR1, QTRT2, RAB21, RABGEF1, RACK1, RAD50, RAN, RANBP9, RBM19, RBM26, RBM4B, RCC1L,
RCOR1, RCSD1, RECQL4, REPS1, RFTN1, RGS18, RHBDD1, RIC8A, RIOX1, RMI2, RNASEH1, RNASEL, RNF187, RNF41, RPL13A, RPL21, RPL27A, RPLP0, RPS10, RPS26, RPS3, RPUSD2, RRM1, RRP7A, RSF1,
RSPH14, RSPRY1, RTN3, RUNDC1, SAMD1, SAMM50, SAMSN1, SAPCD2, SCFD1, SEC24D, SENP3, SERPINA9, SF3A1, SF3A2, SGMS1, SGO2, SH3GLB2, SHFL, SHMT1, SHMT2, SINHCAF, SIRT7, SLC12A8, SLC1A4, SLC25A12,
SLC25A21, SLC2A5, SLC35F2, SLC35F5, SLC39A3, SLC39A6, SLC7A5, SLC7A8, SMARCA5, SMARCAL1, SMIM12, SND1, SNRPA, SNX15, SNX17, SORBS2, SORD, SP2, SPHK2, SPICE1, SPNS3, SPTLC2, SREBF2, SRF, SRSF4,
SS18L1, ST6GAL1, STAMBP, STARD7, STAT5B, STK16, STK39, SURF6, SYCE2, SYK, SYNGR2, SYNRG, SYT12, TAGLN2, TARDBP, TATDN2, TBL1X, TCF25, TCL1A, TEX19, TGFBRAP1, THAP7, TIMM29, TK1, TKT,
TLR10, TLR9, TMEM123, TMEM131L, TMEM134, TMEM231, TMEM243, TMEM267, TMEM69, TNFSF10, TOX, TOX4, TP63, TRAF3IP2, TRAPPC10, TRIM25, TRIM56, TRIM65, TRIO, TRMT2B, TROAP, TSC2, TSPO, TSR1, TSSC4,
TTYH2, TUBA1C, TUBB4B, TXNDC8, U2AF2, UBA1, UBAC1, UBE2C, UBE2G1, UBOX5, UGP2, ULK4, UNC119, UQCRFS1, UROD, USP2, USP8, UTP14C, VAPB, VKORC1L1, VOPP1, VWCE, WARS1, WAS, WASF2,
WDFY4, WDR81, WDTC1, XKR6, XPOT, XRCC3, YBX3, YIPF4, YKT6, YRDC, YTHDF1, YWHAH, YY1, ZBTB22, ZBTB32, ZBTB49, ZER1, ZFC3H1, ZFP64, ZMYM3, ZNF160, ZNF260, ZNF318, ZNF43, ZNF593,
ZNF672, ZNF765, ZNF789, ZNF799, ZNF808, ZNF827, ZRANB3, ZSCAN25, ZWINT, ZZZ3
